Organism: Xenopus laevis
Source: Gene Ontology annotations
Aspect: biological process
Evidence codes: IEP expression pattern; IMP mutant phenotype

Genes annotated directly (1):
- fbl.L (fibrillarin L homeolog): acts upstream of or within, IEP (part of cranial skeletal system development; occurs in ribosome) PMID:35041640; IMP (part of cranial skeletal system development; occurs in ribosome) PMID:35041640

GO term: positive regulation of ribosome biogenesis
Any process that increases the rate, frequency or extent of ribosome biogenesis. Ribosome biogenesis is the cellular process that results in the biosynthesis of constituent macromolecules, assembly, and arrangement of constituent parts of ribosome subunits.
Identifier: GO:0090070
Parent terms: is a positive regulation of cellular component biogenesis; is a regulation of ribosome biogenesis
Regulates: positively regulates ribosome biogenesis
